cytochrome-b5 reductase activity, acting on NAD(P)H
Bos taurus, Gene Ontology annotations

Catalysis of the reaction: 2 Fe(III)-[cytochrome b5] + NAD(P)H = 2 Fe(II)-[cytochrome b5] + NAD(P)+ + H+.

Identifier: GO:0004128
Parent terms: is a oxidoreductase activity, acting on NAD(P)H, heme protein as acceptor
Child terms with annotated genes: cytochrome-b5 reductase activity, acting on NADH (5)
Aspect: molecular function
Evidence codes: IBA biological aspect of ancestor; IEA electronic annotation; IMP mutant phenotype; ISS sequence or structural similarity

Genes annotated directly (4):
- CYB5R1 (cytochrome b5 reductase 1): enables, IBA; IEA
- CYB5R2 (cytochrome b5 reductase 2): enables, IEA
- CYB5R3 (cytochrome b5 reductase 3): enables, IMP PMID:1370824; ISS; IBA; IEA
- CYB5R4 (cytochrome b5 reductase 4): enables, IBA; IEA

Further genes annotated to more specific terms (1):
CYB5R5
